Organism: Homo sapiens
Source: miEAA, miRTarBase mature

microRNAs (121):
hsa-let-7a-5p, hsa-let-7b-5p, hsa-let-7c-5p, hsa-let-7d-5p, hsa-let-7e-5p, hsa-let-7f-5p, hsa-let-7g-5p, hsa-let-7i-5p, hsa-miR-1266-5p, hsa-miR-1271-3p, hsa-miR-1272, hsa-miR-1273h-5p, hsa-miR-1322, hsa-miR-1324, hsa-miR-149-5p, hsa-miR-1911-5p, hsa-miR-202-3p, hsa-miR-202-5p, hsa-miR-21-5p, hsa-miR-215-3p, hsa-miR-2355-5p, hsa-miR-30b-3p, hsa-miR-30c-1-3p, hsa-miR-30c-2-3p, hsa-miR-3121-3p,
hsa-miR-3121-5p, hsa-miR-3126-5p, hsa-miR-3162-5p, hsa-miR-3189-5p, hsa-miR-320a-3p, hsa-miR-328-3p, hsa-miR-339-5p, hsa-miR-33b-3p, hsa-miR-342-5p, hsa-miR-3662, hsa-miR-3670, hsa-miR-3671, hsa-miR-3689a-3p, hsa-miR-3689b-3p, hsa-miR-3689c, hsa-miR-371a-3p, hsa-miR-371b-3p, hsa-miR-3934-3p, hsa-miR-3943, hsa-miR-423-3p, hsa-miR-4267, hsa-miR-4271, hsa-miR-4278, hsa-miR-4323, hsa-miR-4425,
hsa-miR-4458, hsa-miR-4500, hsa-miR-4502, hsa-miR-4518, hsa-miR-4524b-3p, hsa-miR-4536-5p, hsa-miR-4640-5p, hsa-miR-4664-5p, hsa-miR-4711-3p, hsa-miR-4713-3p, hsa-miR-4716-3p, hsa-miR-4725-3p, hsa-miR-4726-5p, hsa-miR-4747-5p, hsa-miR-4756-3p, hsa-miR-4793-5p, hsa-miR-4798-5p, hsa-miR-483-3p, hsa-miR-5007-3p, hsa-miR-511-3p, hsa-miR-515-3p, hsa-miR-5186, hsa-miR-5196-3p, hsa-miR-5196-5p, hsa-miR-519e-3p,
hsa-miR-520a-5p, hsa-miR-525-5p, hsa-miR-550a-3-5p, hsa-miR-550a-5p, hsa-miR-5586-5p, hsa-miR-605-5p, hsa-miR-6080, hsa-miR-609, hsa-miR-615-3p, hsa-miR-625-5p, hsa-miR-626, hsa-miR-665, hsa-miR-6731-5p, hsa-miR-6732-5p, hsa-miR-6757-5p, hsa-miR-6769a-3p, hsa-miR-6777-3p, hsa-miR-6779-5p, hsa-miR-6780a-5p, hsa-miR-6780b-5p, hsa-miR-6782-3p, hsa-miR-6782-5p, hsa-miR-6788-5p, hsa-miR-6794-5p, hsa-miR-6796-3p,
hsa-miR-6798-5p, hsa-miR-6804-5p, hsa-miR-6805-5p, hsa-miR-6847-3p, hsa-miR-6854-5p, hsa-miR-6873-5p, hsa-miR-6875-5p, hsa-miR-6876-3p, hsa-miR-6878-5p, hsa-miR-6895-5p, hsa-miR-744-5p, hsa-miR-7845-5p, hsa-miR-7975, hsa-miR-8085, hsa-miR-887-5p, hsa-miR-92a-1-5p, hsa-miR-92a-3p, hsa-miR-93-3p, hsa-miR-98-5p, hsa-miR-99a-3p, hsa-miR-99b-3p

microRNA set: SMC1A
